# COLO684

Organism: Homo sapiens
Source: Harmonizome dataset CCLE Cell Line Gene CNV Profiles
Set type: cell line
Association: gene-cell line associations by copy number variation of gene across cell lines
Measurement: copy number variation by microarray

High copy number (229):
DNAH17, BCL11B, OR2T35, FLJ23867, LHX4-AS1, QSOX1, LHX4, ADRA1A, BNIP3L, PNMA2, DEFA5, PPP2R2A, DPYSL2, KCTD9, DOCK5, CDCA2, GNRH1, ACBD6, FZD3, ESCO2, MIR4288, FBXO16, PBK, EBF2, NKX3-1,
INTS9, EXTL3, ENTPD4, R3HCC1, TNFRSF10A-DT, NKX2-6, HMBOX1, NEFL, NEFM, MIR4287, NUGGC, SCARA5, PNOC, STC1, ZNF395, BIN3-IT1, EGR3, SORBS3, PDLIM2, C8orf58, ELP3, BIN3, CCAR2, CHRNA2, TNFRSF10A,
TNFRSF10B, SCARA3, TEX15, DMRT1, PURG, PEBP4, RHOBTB2, SFTPC, LGI3, REEP4, LOC100507156, LOXL2, CHMP7, DUSP4, BMP1, MIR3148, SARAF, CCDC25, DCTN6, TRIM35, STMN4, ADAM7, ADAMDEC1, MIR3622B, MIR3622A,
SMIM18, GTF2E2, MBOAT4, LEPROTL1, PPP2CB, UBXN8, GSR, PTK2B, TNFRSF10D, LOC286059, TNFRSF10C, LOC254896, PHYHIP, POLR3D, MIR320A, PIWIL2, NUDT18, HR, DOK2, KIF13B, GFRA2, LOC286114, LINC02209, SLC39A14, MIR124-1,
MIR124-1HG, MIR597, CLU, MIR598, SLC35G5, XPO7, WRN, BLK, LOC157273, GATA4, RBPMS-AS1, MIR1322, MTMR9, MIR4660, FHIP2B, ERI1, DEFB134, NEIL2, PRAG1, CTSB, PPP1R3B, DEFB135, CLDN23, FDFT1, NPM2,
FGF17, DEFB136, TNKS, PRSS55, TDH, INTS10, LPL, ATP6V1B2, PINX1, LZTS1, LOC100287015, LOC286083, LZTS1-AS1, DMTN, LINC00208, C8orf74, MFHAS1, MYO9B, LOC340357, RP1L1, RBPMS, MRPL34, DDA1, ANKLE1, ABHD8,
MIR3926-1, MIR3926-2, LONRF1, NAT2, ERICH1, NAT1, FAM167A-AS1, FAM167A, DEFA10P, DEFA4, DEFA6, OR4F21, LOC100128993, ANGPT2, LOC729732, DLC1, SOX7, LINC00589, C8orf48, MIR596, OCEL1, NR2F6, USE1, USHBP1, BABAM1,
PPP3CC, TDRP, SLC18A1, MCPH1, KBTBD11, CLN8, XKR5, MIR4659B, MIR4659A, FAM86B3P, FBXO25, DEFB1, GS1-24F4.2, ZNF596, SH2D4A, ASAH1, CSGALNACT1, AGPAT5, MSRA, EPHX2, NRG1-IT3, TUSC3, PCM1, MIR548I3, TNR,
SMAD4, MSR1, DLGAP2, FGL1, PSD3, ADAM28, SLC7A2, MIR383, TMEM260, OTX2, OTX2-AS1, DUSP26, RNF122, FGF20, VPS37A, MTMR7, MICU3, MTUS1, PDGFRL, CNOT7, RPL23AP53, ZDHHC2, POFUT3, MAK16, TTI2,
ARHGEF10, TRMT9B, MYOM2, USP17L3

Low copy number (29):
- RPL34 (ribosomal protein L34)
- IRF8 (interferon regulatory factor 8)
- GLYR1 (glyoxylate reductase 1 homolog)
- LUZP1 (leucine zipper protein 1)
- MIR548AC (microRNA 548ac)
- C10orf90 (chromosome 10 open reading frame 90)
- REG1B (regenerating family member 1 beta)
- LONP2 (lon peptidase 2, peroxisomal)
- ZNF423 (zinc finger protein 423)
- FLT3 (fms related receptor tyrosine kinase 3)
- CDH12 (cadherin 12)
- TEX41 (testis expressed 41)
- ZNF215 (zinc finger protein 215)
- RAB20 (RAB20, member RAS oncogene family)
- TENM4 (teneurin transmembrane protein 4)
- UNC79 (unc-79 subunit of NALCN channel complex)
- CDYL2 (chromodomain Y like 2)
- ARMCX2 (armadillo repeat containing X-linked 2)
- ARMCX3 (armadillo repeat containing X-linked 3)
- ARMCX6 (armadillo repeat containing X-linked 6)
- BCR (BCR activator of RhoGEF and GTPase)
- COL18A1 (collagen type XVIII alpha 1 chain)
- NXF5 (nuclear RNA export factor 5)
- GRIP1 (glutamate receptor interacting protein 1)
- LINC01128 (long independently transcribed non-coding RNA 1128)
- POU6F2 (POU class 6 homeobox 2)
- KLF7 (KLF transcription factor 7)
- AKT3 (AKT serine/threonine kinase 3)
- ULK4 (unc-51 like kinase 4)
